Organism: Homo sapiens
Source: miEAA, miRWalk GO mature

microRNAs (44):
hsa-let-7b-5p, hsa-miR-106b-5p, hsa-miR-1226-3p, hsa-miR-124-3p, hsa-miR-125a-5p, hsa-miR-125b-5p, hsa-miR-130a-3p, hsa-miR-130b-3p, hsa-miR-140-5p, hsa-miR-141-3p, hsa-miR-146a-5p, hsa-miR-146b-5p, hsa-miR-148b-3p, hsa-miR-155-5p, hsa-miR-15a-5p, hsa-miR-16-5p, hsa-miR-18a-5p, hsa-miR-192-5p, hsa-miR-193b-3p, hsa-miR-195-5p, hsa-miR-199a-3p, hsa-miR-199a-5p, hsa-miR-19a-3p, hsa-miR-200a-3p, hsa-miR-203a-3p,
hsa-miR-214-3p, hsa-miR-215-5p, hsa-miR-221-3p, hsa-miR-223-3p, hsa-miR-23b-3p, hsa-miR-24-3p, hsa-miR-26b-5p, hsa-miR-30a-5p, hsa-miR-30b-5p, hsa-miR-30c-5p, hsa-miR-331-3p, hsa-miR-335-5p, hsa-miR-34a-5p, hsa-miR-374b-5p, hsa-miR-505-3p, hsa-miR-532-3p, hsa-miR-663a, hsa-miR-744-5p, hsa-miR-940

microRNA set: GO0030316 osteoclast differentiation
